Organism: Homo sapiens
Source: GenCC gene-disease validity submissions

Genes (1):
- AHR (aryl hydrocarbon receptor): moderate (autosomal recessive, PanelApp Australia) PMID:31009037 PMID:31896775

Disease: foveal hypoplasia 3
Identifier: MONDO:0975805
